Colon_Jorissen08_20genes
Homo sapiens, GeneSigDB

Consistent MSI-associated candidate genes identified by at least two Affymetrix probe sets and one IMAGE clone

Tissue: Colon
Study organism: Human
Platform: affy_U133Plus2
Source paper: PMID 19088021, Table41

Genes (18):
- ANP32E (acidic nuclear phosphoprotein 32 family member E)
- CDC14B (cell division cycle 14B)
- DAB2 (DAB adaptor protein 2)
- DDAH2 (DDAH family member 2, ADMA-independent)
- EIF5A (eukaryotic translation initiation factor 5A)
- EPB41L4B (erythrocyte membrane protein band 4.1 like 4B)
- H2AJ (H2A.J histone)
- PHACTR2 (phosphatase and actin regulator 2)
- PHF20 (PHD finger protein 20)
- RABEP1 (rabaptin, RAB GTPase binding effector protein 1)
- RUBCNL (rubicon like autophagy enhancer)
- SHANK2 (SH3 and multiple ankyrin repeat domains 2)
- TFAP2A (transcription factor AP-2 alpha)
- TMCC1 (transmembrane and coiled-coil domain family 1)
- TMF1 (TATA element modulatory factor 1)
- TXNDC9 (thioredoxin domain containing 9)
- WARS1 (tryptophanyl-tRNA synthetase 1)
- ZNF148 (zinc finger protein 148)
